Organism: Caenorhabditis elegans
Source: Gene Ontology annotations
Aspect: molecular function
Evidence codes: IBA biological aspect of ancestor; IDA direct assay; IEA electronic annotation

Genes annotated directly (1):
- gsto-1 (Glutathione transferase omega-1): enables, IDA PMID:17901115; IEA; IBA

Genes annotated directly: enables, IEA; IBA (4):
C02D5.4 gst-44 gsto-2 gsto-3

GO term: glutathione dehydrogenase (ascorbate) activity
Catalysis of the reaction: dehydroascorbate + 2 glutathione = L-ascorbate + glutathione disulfide.
Identifier: GO:0045174
Synonyms: dehydroascorbate reductase activity
Parent terms: is a glutathione disulfide oxidoreductase activity; is a antioxidant activity; is a oxidoreductase activity, acting on a sulfur group of donors, quinone or similar compound as acceptor
